microRNA set: retrograde trans-synaptic signaling by nitric oxide (GO:0098924)
Species: Mus musculus
Database: miEAA, GO Annotations indirect mature

microRNAs (2):
- mmu-miR-324-3p
- mmu-miR-9-5p
